microRNA set: ANKRD42
Species: Homo sapiens
Database: miEAA, NPInter mature

microRNAs (16):
hsa-miR-101-3p hsa-miR-124-3p hsa-miR-1304-5p hsa-miR-145-3p hsa-miR-146a-3p hsa-miR-1827 hsa-miR-223-3p hsa-miR-3147 hsa-miR-4269 hsa-miR-4316 hsa-miR-506-3p hsa-miR-517-5p hsa-miR-548l hsa-miR-650 hsa-miR-766-3p hsa-miR-921
